# congenital myasthenic syndrome 3B

Organism: Xenopus tropicalis
Source: Alliance of Genome Resources disease annotations
Evidence codes: IEA electronic annotation

A congenital myasthenic syndrome characterized by autosomal recessive inheritance of postsynaptic neuromuscular junction defects resulting in rapid decay in endplate current and a failure to reach the threshold for depolarization and early onset progressive muscular weakness that has material basis in homozygous or compound heterozygous mutation in the CHRND gene on chromosome 2q37.

Associated genes (1):
- chrnd (cholinergic receptor, nicotinic delta): implicated via orthology, IEA based on CHRND (Hsa)

Identifier: DOID:0110665
Synonyms: CMS3B; congenital myasthenic syndrome 3B, fast-channel
Parent terms: is a autosomal recessive disease; is a congenital myasthenic syndrome; is a Congenital Myasthenic Syndrome, Fast-Channel
